Disease: Superinfection
Species: Homo sapiens
Database: DisGeNET, all sources
UMLS: C0038826
Class: Disease or Syndrome

Score below 0.1, mostly text-mined (85):
- IL10 (interleukin 10)
- ERVW-1 (endogenous retrovirus group W member 1, envelope)
- ERVK-20 (endogenous retrovirus group K member 20)
- ERVK-18 (endogenous retrovirus group K member 18)
- ERVK-32 (endogenous retrovirus group K member 32, envelope)
- CXCR4 (C-X-C motif chemokine receptor 4)
- CCR5 (C-C motif chemokine receptor 5)
- CR2 (complement C3d receptor 2)
- HLA-B (major histocompatibility complex, class I, B)
- HLA-C (major histocompatibility complex, class I, C)
- IFNA1 (interferon alpha 1)
- IFNA13 (interferon alpha 13)
- IL1B (interleukin 1 beta)
- ITIH4 (inter-alpha-trypsin inhibitor heavy chain 4)
- MYOM2 (myomesin 2)
- NLRP3 (NLR family pyrin domain containing 3)
- ACTB (actin beta)
- ALB (albumin)
- ARR3 (arrestin 3)
- BCL2 (BCL2 apoptosis regulator)
- BCL6 (BCL6 transcription repressor)
- C1QBP (complement C1q binding protein)
- CASP1 (caspase 1)
- CASR (calcium sensing receptor)
- CAT (catalase)
- CD4 (CD4 molecule)
- CD9 (CD9 molecule)
- CD74 (CD74 molecule)
- CXADR (CXADR cell adhesion molecule)
- ELANE (elastase, neutrophil expressed)
- FCER2 (Fc epsilon receptor II)
- FLT3LG (fms related receptor tyrosine kinase 3 ligand)
- GAST (gastrin)
- GALNS (galactosamine (N-acetyl)-6-sulfatase)
- GPT (glutamic--pyruvic transaminase)
- HDAC1 (histone deacetylase 1)
- HLA-A (major histocompatibility complex, class I, A)
- HLA-DRB1 (major histocompatibility complex, class II, DR beta 1)
- TNC (tenascin C)
- IFNAR2 (interferon alpha and beta receptor subunit 2)
- IL1A (interleukin 1 alpha)
- IL6 (interleukin 6)
- CXCL8 (C-X-C motif chemokine ligand 8)
- IL17A (interleukin 17A)
- ING1 (inhibitor of growth family member 1)
- PDX1 (pancreatic and duodenal homeobox 1)
- LTB (lymphotoxin beta)
- MMP8 (matrix metallopeptidase 8)
- GNE (glucosamine (UDP-N-acetyl)-2-epimerase/N-acetylmannosamine kinase)
- PDGFB (platelet derived growth factor subunit B)
- SLC25A3 (solute carrier family 25 member 3)
- PRKAR1A (protein kinase cAMP-dependent type I regulatory subunit alpha)
- PRKCA (protein kinase C alpha)
- PRKCB (protein kinase C beta)
- PLAAT4 (phospholipase A and acyltransferase 4)
- RPS23 (ribosomal protein S23)
- CCL2 (C-C motif chemokine ligand 2)
- SPG7 (SPG7 matrix AAA peptidase subunit, paraplegin)
- TFRC (transferrin receptor)
- TNF (tumor necrosis factor)
- PDHX (pyruvate dehydrogenase complex component X)
- PDLIM7 (PDZ and LIM domain 7)
- NR1I3 (nuclear receptor subfamily 1 group I member 3)
- TRIM13 (tripartite motif containing 13)
- CTCF (CCCTC-binding factor)
- TMED2 (transmembrane p24 trafficking protein 2)
- TPPP (tubulin polymerization promoting protein)
- CHP1 (calcineurin like EF-hand protein 1)
- RIGI (RNA sensor RIG-I)
- IL22 (interleukin 22)
- IL23A (interleukin 23 subunit alpha)
- CPVL (carboxypeptidase vitellogenic like)
- APOBEC3G (apolipoprotein B mRNA editing enzyme catalytic subunit 3G)
- CENPK (centromere protein K)
- ROBO3 (roundabout guidance receptor 3)
- PAGR1 (PAXIP1 associated glutamate rich protein 1)
- IL33 (interleukin 33)
- PRRT2 (proline rich transmembrane protein 2)
- NRSN1 (neurensin 1)
- VHLL (VHL like)
- LINC01194 (long independently transcribed non-coding RNA 1194)
- ACOT1 (acyl-CoA thioesterase 1)
- CXADRP1 (CXADR pseudogene 1)
- AD12 (Alzheimer disease 12)
- H3P19 (H3 histone pseudogene 19)
